biotin carboxylase activity
Macaca mulatta, Gene Ontology annotations

Catalysis of the reaction: ATP + biotin-carboxyl-carrier protein + CO2 = ADP + phosphate + carboxybiotin-carboxyl-carrier protein.

Identifier: GO:0004075
Parent terms: is a ligase activity, forming carbon-nitrogen bonds
Aspect: molecular function
Evidence codes: IEA electronic annotation

Genes annotated directly: enables, IEA (5):
- ACACB (acetyl-CoA carboxylase beta)
- ACACA (acetyl-CoA carboxylase alpha)
- MCCC1 (methylcrotonyl-CoA carboxylase subunit 1)
- PC (pyruvate carboxylase)
- PCCA (propionyl-CoA carboxylase subunit alpha)
